Relations of Homo sapiens HSPA8 in curated interaction databases, through Pathway Commons (part 1 of 3)

HSPA8 interacts with A2M (BioGRID) [PMID 32687490]; A2ML1 (BioGRID) [PMID 32687490]; AAMDC (BioGRID) [PMID 32687490]; AAMP (BioGRID) [PMID 32687490]; AAR2 (BioGRID) [PMID 28515276]; AARS2 (BioGRID) [PMID 32687490]; AATF (BioGRID) [PMID 32687490]; ABCE1 (BioGRID) [PMID 27684187, 32687490]; ABCF3 (BioGRID) [PMID 32687490]; ABCG2 (BioGRID) [PMID 32645369]; ABHD15 (IntAct/BioGRID) [PMID 28514442, 33961781]; ABHD17A (BioGRID) [PMID 33961781]; ABI1 (IntAct/BioGRID/HPRD) [PMID 15048123, 31980649]; ABL1 (BioGRID) [PMID 20675402]; ABL2 (IntAct/BioGRID) [PMID 28514442, 29568061, 33961781]; ABLIM1 (BioGRID) [PMID 32687490]; ACACA (BioGRID) [PMID 32687490, 35831314]; ACAT1 (BioGRID) [PMID 25864199]; ACBD5 (BioGRID) [PMID 34079125]; ACD (BioGRID) [PMID 33961781]; ACE2 (BioGRID) [PMID 36057605, 36584595]; ACIN1 (BioGRID) [PMID 32687490]; ACLY (BioGRID) [PMID 27664236]; ACO1 (BioGRID) [PMID 32687490]; ACO2 (BioGRID) [PMID 27684187].
HSPA8 interacts with ACOT9 (BioGRID) [PMID 27684187]; ACSL3 (BioGRID) [PMID 32687490]; ACSL4 (BioGRID) [PMID 32687490]; ACSM2B (BioGRID) [PMID 33961781]; ACTB (IntAct/BioGRID/HPRD) [PMID 9463375, 15047060, 16049941, 19338310, 35831314]; ACTG1 (BioGRID) [PMID 35831314]; ACTL6A (BioGRID) [PMID 32687490]; ACTL6B (BioGRID) [PMID 33961781]; ACTN1 (BioGRID) [PMID 32687490]; ACTN4 (BioGRID) [PMID 32687490, 35831314]; ACTR1A (BioGRID) [PMID 32687490]; ACTR2 (BioGRID) [PMID 27684187]; ACTR3 (BioGRID) [PMID 32687490]; ADAD2 (BioGRID) [PMID 33961781]; ADARB1 (BioGRID) [PMID 32433965]; ADNP (BioGRID) [PMID 32687490]; ADRM1 (BioGRID) [PMID 27114451]; ADSL (BioGRID) [PMID 27684187]; ADSS2 (BioGRID) [PMID 27684187]; AFDN (BioGRID) [PMID 32687490]; AFG2A (BioGRID) [PMID 32687490]; AFG2B (IntAct/BioGRID) [PMID 28514442, 33961781]; AGAP3 (BioGRID) [PMID 33961781]; AGBL4 (BioGRID) [PMID 33961781]; AGBL5 (BioGRID) [PMID 33961781].
HSPA8 interacts with AGL (BioGRID) [PMID 32687490]; AGO2 (BioGRID) [PMID 35831314]; AGO4 (IntAct/BioGRID) [PMID 19167051]; AGPAT2 (BioGRID) [PMID 33961781]; AGPAT3 (IntAct/BioGRID) [PMID 28514442]; AGPS (BioGRID) [PMID 32687490, 35271311]; AGR2 (BioGRID) [PMID 30575818]; AGRN (BioGRID) [PMID 29872149]; AHCY (IntAct/BioGRID) [PMID 28877994, 32687490]; AHCYL1 (BioGRID) [PMID 35831314]; AHNAK (BioGRID) [PMID 32687490]; AHNAK2 (BioGRID) [PMID 32687490]; AHR (BioGRID) [PMID 27684187]; AHSA1 (BioGRID) [PMID 22504172, 26693507]; AICDA (IntAct) [PMID 22085931]; AIFM1 (BioGRID) [PMID 32687490]; AIMP1 (BioGRID) [PMID 32687490, 35831314]; AIMP2 (BioGRID) [PMID 31792442, 35546148]; AIPL1 (BioGRID) [PMID 18408180]; AIRE (BioGRID) [PMID 23443559]; AK6 (BioGRID) [PMID 32687490]; AKAP1 (BioGRID) [PMID 34079125]; AKAP12 (BioGRID) [PMID 32687490]; AKAP5 (IntAct/BioGRID) [PMID 26496610]; AKAP8L (BioGRID) [PMID 27684187].
HSPA8 interacts with AKR1A1 (BioGRID) [PMID 32687490]; AKT1 (IntAct/BioGRID) [PMID 16027165, 24462114, 31980649]; ALB (IntAct/BioGRID) [PMID 28514442, 33961781]; ALCAM (BioGRID) [PMID 32687490]; ALDH18A1 (BioGRID) [PMID 32687490]; ALDH3A2 (IntAct/BioGRID) [PMID 29568061]; ALDH3B1 (BioGRID) [PMID 33961781]; ALDH3B2 (BioGRID) [PMID 33961781]; ALDH5A1 (BioGRID) [PMID 32687490]; ALDH6A1 (BioGRID) [PMID 32687490]; ALDH7A1 (BioGRID) [PMID 32687490]; ALDOA (BioGRID) [PMID 32687490]; ALDOB (HPRD) [PMID 11241348]; ALG3 (BioGRID) [PMID 32687490]; ALKBH3 (BioGRID) [PMID 25944111]; ALOXE3 (IntAct/BioGRID) [PMID 28514442, 33961781]; ALYREF (BioGRID) [PMID 32687490]; AMBRA1 (BioGRID) [PMID 25499913]; AMPD1 (BioGRID) [PMID 32687490]; AMPD2 (BioGRID) [PMID 32687490]; AMPD3 (IntAct) [PMID 25910212]; AMT (BioGRID) [PMID 25036637]; AMZ1 (BioGRID) [PMID 33961781]; ANAPC10 (HPRD) [PMID 15456888]; ANAPC5 (BioGRID) [PMID 33961781].
HSPA8 interacts with ANG (IntAct) [PMID 28777577]; ANKHD1 (IntAct/BioGRID) [PMID 29568061]; ANKRD55 (BioGRID) [PMID 31620119]; ANLN (BioGRID) [PMID 32687490]; ANO10 (BioGRID) [PMID 32687490]; ANO6 (BioGRID) [PMID 32687490]; ANP32E (IntAct/BioGRID) [PMID 24463511, 32687490]; ANXA1 (IntAct/BioGRID) [PMID 15047060, 32687490]; ANXA11 (BioGRID) [PMID 32687490]; ANXA2 (IntAct/BioGRID) [PMID 15047060, 32687490]; ANXA4 (BioGRID) [PMID 32687490]; ANXA6 (IntAct/BioGRID) [PMID 15047060, 32687490]; ANXA7 (BioGRID) [PMID 32687490]; AP1B1 (BioGRID) [PMID 32687490]; AP1G1 (BioGRID) [PMID 32687490]; AP1M1 (BioGRID) [PMID 32687490]; AP2A1 (BioGRID) [PMID 32687490]; AP2M1 (BioGRID) [PMID 19380743, 24189400]; AP3B1 (BioGRID) [PMID 33961781]; AP3D1 (IntAct/BioGRID) [PMID 29568061]; AP5Z1 (BioGRID) [PMID 33961781]; APBB1 (HPRD) [PMID 16049941]; APBB2 (IntAct/BioGRID) [PMID 26186194, 28514442, 33961781]; APEH (BioGRID) [PMID 32687490]; APEX1 (BioGRID) [PMID 32687490].
HSPA8 interacts with APOB (HPRD) [PMID 9694898]; APOE (BioGRID) [PMID 27684187]; APOL2 (BioGRID) [PMID 32687490]; APP (IntAct/BioGRID/HPRD) [PMID 9920821, 16049941, 21150129, 32814053]; AQP2 (BioGRID) [PMID 29242247]; AR (BioGRID) [PMID 15640154, 32206096]; ARAF (IntAct/BioGRID) [PMID 29777862, 31980649]; ARCN1 (BioGRID) [PMID 32687490]; ARF4 (BioGRID) [PMID 32687490]; ARFGAP1 (BioGRID) [PMID 32687490]; ARFGAP2 (BioGRID) [PMID 33961781]; ARFGEF1 (BioGRID) [PMID 32687490]; ARFIP1 (IntAct/BioGRID) [PMID 28514442, 29568061, 33961781]; ARG1 (BioGRID) [PMID 32687490]; ARGLU1 (IntAct/BioGRID) [PMID 29568061]; ARHGAP1 (BioGRID) [PMID 32687490]; ARHGAP18 (BioGRID) [PMID 35271311]; ARHGAP24 (BioGRID) [PMID 36168627]; ARHGEF10 (IntAct/BioGRID) [PMID 29568061, 33961781]; ARHGEF16 (IntAct/BioGRID) [PMID 28514442]; ARHGEF2 (IntAct/BioGRID) [PMID 27684187, 29568061]; ARHGEF28 (BioGRID) [PMID 15694383]; ARID1A (BioGRID) [PMID 32687490]; ARIH2 (BioGRID) [PMID 31253590]; ARL3 (BioGRID) [PMID 32687490].
HSPA8 interacts with ARMC1 (IntAct/BioGRID) [PMID 28514442, 29568061, 33961781]; ARMC5 (BioGRID) [PMID 33961781, 35687106]; ARNT (IntAct/BioGRID) [PMID 27684187, 28514442, 33961781]; ARPC4 (BioGRID) [PMID 32687490]; ARPIN (BioGRID) [PMID 32687490]; ARRB1 (IntAct/BioGRID) [PMID 17620599]; ARRB2 (IntAct/BioGRID) [PMID 17620599]; ASAH1 (BioGRID) [PMID 32687490]; ASH2L (BioGRID/HPRD) [PMID 12670868, 35831314]; ASNS (IntAct/BioGRID) [PMID 27684187, 29568061, 32687490]; ASS1 (BioGRID) [PMID 27684187]; ASXL1 (BioGRID) [PMID 36180891]; ATAD3A (BioGRID) [PMID 27684187, 32687490]; ATAD3C (IntAct/BioGRID) [PMID 29568061]; ATF1 (IntAct/BioGRID) [PMID 25192599, 28514442, 29884807]; ATIC (BioGRID) [PMID 32687490]; ATL2 (BioGRID) [PMID 32687490]; ATL3 (BioGRID) [PMID 32687490]; ATM (IntAct/BioGRID) [PMID 25640309]; ATOX1 (BioGRID) [PMID 32687490]; ATP10A (BioGRID) [PMID 33961781]; ATP13A2 (IntAct/BioGRID) [PMID 22645275]; ATP1A1 (BioGRID) [PMID 32687490, 35681168]; ATP1B3 (BioGRID) [PMID 32687490]; ATP2A2 (BioGRID) [PMID 27684187].
HSPA8 interacts with ATP5F1A (IntAct/BioGRID) [PMID 15047060, 27684187, 32687490]; ATP5F1B (BioGRID) [PMID 27684187, 32687490, 35831314]; ATP5F1E (BioGRID) [PMID 32687490]; ATP5PO (BioGRID) [PMID 32687490]; ATP6V0D1 (BioGRID) [PMID 32687490]; ATP6V1C1 (BioGRID) [PMID 32687490]; ATP6V1G1 (BioGRID) [PMID 32687490]; ATP6V1G2 (BioGRID) [PMID 33961781]; ATP6V1H (BioGRID) [PMID 32687490]; ATXN1 (IntAct/BioGRID) [PMID 17127076, 25959826, 32814053]; ATXN10 (IntAct/BioGRID) [PMID 22863883, 29568061, 32687490]; ATXN2 (IntAct/BioGRID) [PMID 29568061, 35831314]; ATXN2L (BioGRID) [PMID 32687490]; ATXN3 (BioGRID) [PMID 29111377, 30455355, 32687490]; AURKA (BioGRID) [PMID 23443559]; AXL (IntAct/BioGRID) [PMID 31980649]; AZGP1 (BioGRID) [PMID 32687490]; B4GALT2 (BioGRID) [PMID 33961781]; BAD (IntAct/BioGRID) [PMID 31980649]; BAG1 (BIND/IntAct/BioGRID/HPRD) [PMID 9305631, 9774640, 9873016, 10671488, 11222862, 11707401 and 12 more]; BAG2 (IntAct/BioGRID/HPRD) [PMID 9873016, 16207813, 18457437, 22365833, 25036637, 26344197 and 5 more]; BAG3 (IntAct/BioGRID/HPRD) [PMID 9873016, 21233200, 21423662, 23824909, 25036637, 25416956 and 7 more]; BAG4 (IntAct/BioGRID) [PMID 11909948, 25036637, 29568061, 32296183]; BAG5 (IntAct/BioGRID) [PMID 24510904, 27684187, 29568061, 32850835, 33961781]; BAG6 (HPRD) [PMID 11230127].
HSPA8 interacts with BAIAP2 (BioGRID) [PMID 32687490]; BAP1 (BioGRID) [PMID 35446349]; BBS1 (IntAct/BioGRID) [PMID 28514442]; BCAP31 (BioGRID) [PMID 32687490]; BCAS2 (IntAct/BioGRID) [PMID 20176811]; BCL9 (BioGRID) [PMID 31073027]; BCLAF1 (BioGRID) [PMID 32687490]; BCR (BioGRID) [PMID 20675402]; BDH2 (BioGRID) [PMID 32687490]; BGLT3 (BioGRID) [PMID 32347575]; BIRC3 (BioGRID) [PMID 30948266]; BLMH (BioGRID) [PMID 32687490]; BLTP2 (BioGRID) [PMID 33961781]; BLVRA (BioGRID) [PMID 32687490]; BLVRB (BioGRID) [PMID 32687490]; BMPR1A (BioGRID) [PMID 27684187]; BMX (IntAct/BioGRID) [PMID 31980649]; BORCS7 (BioGRID) [PMID 33961781]; BPNT1 (IntAct/BioGRID) [PMID 28514442]; BRAF (IntAct/BioGRID) [PMID 17979178, 27684187, 31980649]; BRCA1 (BioGRID) [PMID 9738006, 26831064]; BRD4 (BioGRID) [PMID 31239290]; BRD7 (BioGRID) [PMID 30940648]; BRMS1 (IntAct) [PMID 16919237]; BSG (BioGRID) [PMID 28117675].
HSPA8 interacts with BSND (BioGRID) [PMID 33961781]; BTBD8 (IntAct/BioGRID) [PMID 26496610]; BTF3 (BioGRID) [PMID 33644029, 35271311]; BTRC (BioGRID) [PMID 36199071]; BUB1B (IntAct/BioGRID) [PMID 29568061]; BZW1 (BioGRID) [PMID 35831314]; C17orf49 (BioGRID) [PMID 20850016]; C1QBP (BioGRID) [PMID 22904065, 32687490]; C1orf94 (IntAct/BioGRID) [PMID 28514442]; C20orf96 (IntAct/BioGRID) [PMID 28514442]; C3orf20 (BioGRID) [PMID 33961781]; C3orf38 (BioGRID) [PMID 33961781]; CACYBP (BioGRID) [PMID 32687490]; CAD (BioGRID) [PMID 26344197, 27684187, 35831314]; CALCOCO2 (BioGRID) [PMID 30309841, 33545068]; CALD1 (BioGRID) [PMID 32687490]; CALML3 (BioGRID) [PMID 32687490]; CALU (BioGRID) [PMID 32687490]; CAMK2A (IntAct/BioGRID) [PMID 31980649]; CAMK2D (IntAct/BioGRID) [PMID 29568061, 32687490]; CAMKMT (BioGRID) [PMID 23349634]; CAND1 (IntAct/BioGRID) [PMID 21145461, 32687490]; CANX (BioGRID) [PMID 32687490]; CAPG (IntAct/BioGRID) [PMID 28514442, 33961781]; CAPN2 (BioGRID) [PMID 32687490].
HSPA8 interacts with CAPZA1 (BioGRID) [PMID 20884878, 35831314]; CAPZA2 (BioGRID) [PMID 32687490]; CAPZB (BioGRID) [PMID 20884878, 32687490, 35271311]; CARS1 (BioGRID) [PMID 35831314]; CASP14 (BioGRID) [PMID 32687490]; CATSPERZ (BioGRID) [PMID 33961781]; CAVIN1 (IntAct/BioGRID) [PMID 28514442, 32687490, 33961781]; CBL (BioGRID) [PMID 19380743]; CBLIF (IntAct/BioGRID) [PMID 30021884]; CBR1 (BioGRID) [PMID 32687490]; CBS (IntAct) [PMID 25910212]; CBX3 (BioGRID) [PMID 35831314]; CCAR1 (BioGRID) [PMID 32687490]; CCAR2 (IntAct/BioGRID) [PMID 22365833, 26186194, 28514442, 33961781]; CCDC117 (IntAct/BioGRID) [PMID 26186194, 28514442, 33961781]; CCDC124 (BioGRID) [PMID 32687490]; CCDC142 (BioGRID) [PMID 33961781]; CCIN (BioGRID) [PMID 33961781]; CCND1 (IntAct/BioGRID) [PMID 18537972, 23217712]; CCNF (BioGRID) [PMID 33729478, 36114006]; CCNI2 (IntAct/BioGRID) [PMID 26186194, 28514442, 33961781]; CCT2 (BioGRID) [PMID 32687490]; CCT3 (BioGRID/HPRD) [PMID 10635329, 32687490]; CCT4 (BioGRID) [PMID 27684187, 32687490, 35831314]; CCT5 (BioGRID) [PMID 27684187, 32687490].
HSPA8 interacts with CCT7 (BioGRID) [PMID 32687490]; CCT8 (BioGRID) [PMID 32687490]; CD207 (IntAct/BioGRID) [PMID 28514442, 33961781]; CD2AP (BioGRID) [PMID 32687490]; CD4 (IntAct/BioGRID) [PMID 15047060]; CD40 (BioGRID/HPRD) [PMID 12356871, 32687490]; CD44 (BioGRID) [PMID 32687490]; CD63 (BioGRID) [PMID 32687490]; CDC20 (BioGRID) [PMID 23443559]; CDC27 (BioGRID) [PMID 32687490]; CDC34 (BioGRID) [PMID 29564676]; CDC37 (BioGRID) [PMID 24189400, 32687490]; CDC42BPG (BioGRID) [PMID 27684187]; CDC5L (IntAct/BioGRID) [PMID 11101529, 20176811, 20467437, 35831314]; CDC73 (BioGRID) [PMID 27462432]; CDCA5 (IntAct/BioGRID) [PMID 26496610, 31010829]; CDH1 (BioGRID) [PMID 16212417, 25468996, 27684187]; CDK10 (IntAct/BioGRID) [PMID 28514442, 33961781]; CDK11B (BioGRID) [PMID 15344906]; CDK2 (BioGRID) [PMID 21319273]; CDK20 (BioGRID) [PMID 33961781]; CDK3 (IntAct/BioGRID) [PMID 28514442]; CDK4 (BioGRID) [PMID 18537972]; CDK5RAP3 (BioGRID) [PMID 20164180]; CDK7 (BioGRID) [PMID 36042349].
HSPA8 interacts with CDK9 (BioGRID) [PMID 26209609, 27684187]; CDKL3 (IntAct/BioGRID) [PMID 28514442]; CDKN1A (BioGRID) [PMID 23443559]; CDKN1B (BioGRID) [PMID 10198213, 26775844]; CDKN2A (IntAct/BioGRID) [PMID 17955473]; CDRT15P3 (BioGRID) [PMID 33961781]; CDSN (BioGRID) [PMID 32687490]; CDV3 (BioGRID) [PMID 32687490, 35271311]; CEMIP (IntAct/BioGRID) [PMID 30021884]; CENPA (BioGRID) [PMID 15009096]; CEP170 (IntAct/BioGRID) [PMID 29568061, 32687490]; CEP250 (BioGRID) [PMID 23443559]; CERCAM (BioGRID) [PMID 33961781]; CFAP298 (IntAct/BioGRID) [PMID 28514442, 33961781]; CFAP418 (BioGRID) [PMID 32687490]; CFAP52 (IntAct/BioGRID) [PMID 28514442]; CFAP57 (BioGRID) [PMID 33961781]; CFAP77 (BioGRID) [PMID 33961781]; CFDP1 (BioGRID) [PMID 32687490]; CFL1 (BioGRID) [PMID 32687490]; CFTR (IntAct/BioGRID) [PMID 10075921, 10666020, 10982807, 11146634, 15611333, 16857740 and 7 more]; CHAMP1 (BioGRID) [PMID 32687490]; CHD1L (IntAct/BioGRID) [PMID 28514442, 33961781]; CHD3 (BioGRID) [PMID 28977666]; CHD4 (BioGRID) [PMID 28977666, 32687490].
HSPA8 interacts with CHI3L1 (IntAct/BioGRID) [PMID 28514442]; CHMP4B (BioGRID) [PMID 32687490]; CHORDC1 (BioGRID) [PMID 32687490]; CHTF18 (BioGRID) [PMID 32687490]; CHTOP (BioGRID) [PMID 32687490]; CIAPIN1 (BioGRID) [PMID 32687490]; CIC (BioGRID) [PMID 29844126]; CIMAP1A (BioGRID) [PMID 33961781]; CIMAP1C (BioGRID) [PMID 33961781]; CIT (BioGRID) [PMID 31586073]; CITED1 (BioGRID/HPRD) [PMID 10722728]; CKAP5 (IntAct/BioGRID) [PMID 28514442, 32687490, 33961781]; CLASP1 (BioGRID) [PMID 32687490]; CLEC14A (BioGRID) [PMID 33961781]; CLIC1 (BioGRID) [PMID 32687490]; CLIC4 (BioGRID) [PMID 32687490]; CLN6 (BioGRID) [PMID 32687490]; CLPB (BioGRID) [PMID 33961781]; CLPTM1 (BioGRID) [PMID 32687490]; CLTA (IntAct/BioGRID/HPRD) [PMID 1975516, 27684187, 29568061, 32687490, 35271311]; CLTB (IntAct/BioGRID) [PMID 29568061]; CLTC (IntAct/BioGRID) [PMID 27684187, 29568061, 32687490, 35831314]; CLUAP1 (BioGRID) [PMID 29615496]; CMAS (BioGRID) [PMID 32687490]; CNN2 (IntAct/BioGRID) [PMID 28514442, 32687490, 33961781].
HSPA8 interacts with CNN3 (IntAct/BioGRID) [PMID 29568061]; CNOT1 (BioGRID) [PMID 32687490]; CNOT2 (BioGRID) [PMID 27684187]; CNOT3 (BioGRID) [PMID 27684187]; CNP (BioGRID) [PMID 32687490]; CNTNAP1 (BioGRID) [PMID 30792309]; COBLL1 (BioGRID) [PMID 35831314]; COG5 (BioGRID) [PMID 32687490]; COL1A1 (BioGRID) [PMID 32687490]; COL7A1 (IntAct/HPRD) [PMID 16169070]; COLEC10 (HPRD) [PMID 16236267]; COLEC12 (IntAct/BioGRID) [PMID 30021884]; COMMD10 (BioGRID) [PMID 32687490]; COMMD8 (BioGRID) [PMID 32687490]; COP1 (BioGRID) [PMID 16497536]; COPA (BioGRID) [PMID 27684187, 32687490]; COPB1 (BioGRID) [PMID 32687490]; COPE (BioGRID) [PMID 27684187]; COPS3 (BioGRID) [PMID 32687490]; COPS5 (IntAct/BioGRID) [PMID 21145461]; COPS6 (IntAct/BioGRID) [PMID 21145461]; COPZ1 (BioGRID) [PMID 27684187]; COTL1 (BioGRID) [PMID 32687490]; COX6C (BioGRID) [PMID 32687490]; CP (BioGRID) [PMID 32687490].
HSPA8 interacts with CPLANE2 (BioGRID) [PMID 33961781]; CPLX1 (BioGRID) [PMID 33961781]; CPLX4 (IntAct/BioGRID) [PMID 28514442]; CPNE1 (BioGRID) [PMID 32687490]; CPOX (BioGRID) [PMID 32687490, 35831314]; CPS1 (BioGRID) [PMID 26344197]; CPSF1 (BioGRID) [PMID 27684187]; CPSF3 (BioGRID) [PMID 32687490]; CPSF6 (BioGRID) [PMID 32687490]; CPSF7 (BioGRID) [PMID 27684187]; CPZ (BioGRID) [PMID 33961781]; CRAT (BioGRID) [PMID 31536960]; CRCT1 (BioGRID) [PMID 32687490]; CREBBP (BioGRID) [PMID 28465257]; CREBRF (IntAct/BioGRID) [PMID 30021884]; CRK (IntAct/BioGRID) [PMID 19380743, 31980649]; CRKL (BioGRID) [PMID 32687490]; CRY2 (BioGRID) [PMID 25756610]; CRYAB (BioGRID/HPRD) [PMID 16049941, 32687490]; CRYZ (BioGRID) [PMID 32687490]; CS (BioGRID) [PMID 32687490, 36866961]; CSDE1 (IntAct/BioGRID) [PMID 28514442, 29568061, 32687490, 35831314]; CSK (IntAct/BioGRID) [PMID 31980649]; CSNK1D (IntAct/BioGRID) [PMID 27684187, 28514442, 33961781]; CSNK1E (IntAct/BioGRID) [PMID 28514442, 33961781].
HSPA8 interacts with CSNK2A1 (BioGRID) [PMID 35271311]; CSNK2A2 (BioGRID) [PMID 35271311]; CSNK2B (BioGRID) [PMID 32687490]; CSRP1 (BioGRID) [PMID 35271311]; CST2 (BioGRID) [PMID 32687490]; CST3 (BioGRID) [PMID 32687490]; CST4 (BioGRID) [PMID 32687490]; CSTB (BioGRID) [PMID 32687490]; CSTF3 (IntAct/BioGRID) [PMID 28514442, 32687490]; CTBP1 (IntAct) [PMID 31041561]; CTBP2 (BioGRID) [PMID 27684187]; CTCF (BioGRID) [PMID 30459231]; CTNNA1 (BioGRID) [PMID 32687490]; CTNNB1 (BioGRID) [PMID 15492215, 27684187, 32687490]; CTNNBL1 (IntAct/BioGRID) [PMID 20176811, 35831314]; CTNND1 (BioGRID) [PMID 27684187]; CTPS1 (BioGRID) [PMID 32687490]; CTSA (BioGRID) [PMID 32687490]; CTSB (BioGRID) [PMID 32687490]; CTTN (IntAct/BioGRID) [PMID 28877994, 32687490]; CUL1 (IntAct/BioGRID) [PMID 21145461]; CUL2 (IntAct/BioGRID) [PMID 21145461, 32687490]; CUL3 (IntAct/BioGRID) [PMID 21145461]; CUL4A (IntAct/BioGRID) [PMID 21145461, 35831314]; CUL4B (IntAct/BioGRID) [PMID 21145461, 23238014, 28225217].
HSPA8 interacts with CUL5 (IntAct/BioGRID) [PMID 21145461]; CWC15 (IntAct/BioGRID) [PMID 20176811, 35831314]; CYB5B (BioGRID) [PMID 32687490]; CYB5R3 (IntAct/BioGRID) [PMID 28514442, 32687490]; CYCS (BioGRID) [PMID 8663341]; CYFIP1 (IntAct/BioGRID/HPRD) [PMID 9463375, 29568061, 32687490, 35831314]; CYFIP2 (IntAct/BioGRID) [PMID 27684187, 29568061]; CYLD (BioGRID) [PMID 27591049]; CYP2W1 (BioGRID) [PMID 33961781]; CYP3A4 (BioGRID) [PMID 25451919]; CYP8B1 (IntAct/BioGRID) [PMID 28514442, 33961781]; CYRIB (BioGRID) [PMID 32687490]; D2HGDH (BioGRID) [PMID 33961781]; DAD1 (BioGRID) [PMID 32687490]; DARS1 (IntAct/BioGRID) [PMID 29568061, 32687490]; DBI (BioGRID) [PMID 32687490]; DBNL (BioGRID) [PMID 33961781]; DCAF1 (HPRD) [PMID 18332868]; DCAF4L2 (BioGRID) [PMID 27158335]; DCD (BioGRID) [PMID 32687490]; DCDC2B (IntAct/BioGRID) [PMID 28514442, 33961781]; DCK (BioGRID) [PMID 32687490]; DCLRE1B (BioGRID) [PMID 19411856]; DCTN1 (BioGRID) [PMID 32687490]; DCTN3 (BioGRID) [PMID 33961781].
HSPA8 interacts with DCUN1D1 (IntAct/BioGRID) [PMID 21145461]; DCXR (BioGRID) [PMID 32687490]; DDB1 (BioGRID) [PMID 32687490, 35831314]; DDRGK1 (BioGRID) [PMID 32807901]; DDX1 (BioGRID) [PMID 27684187]; DDX17 (BioGRID) [PMID 27684187, 32687490]; DDX18 (BioGRID) [PMID 32687490]; DDX20 (BioGRID) [PMID 32687490]; DDX21 (BioGRID) [PMID 32687490]; DDX24 (BioGRID) [PMID 32687490, 35864588]; DDX39A (BioGRID) [PMID 32687490]; DDX39B (BioGRID) [PMID 27684187, 32989256, 35973989]; DDX3X (IntAct/BioGRID) [PMID 15047060, 32687490, 34445801]; DDX46 (BioGRID) [PMID 32687490]; DDX47 (BioGRID) [PMID 32687490]; DDX5 (IntAct/BioGRID) [PMID 15047060, 32687490]; DDX59 (BioGRID) [PMID 28561026]; DENND1C (IntAct/BioGRID) [PMID 30021884]; DENND2D (IntAct/BioGRID) [PMID 26186194, 28514442, 33961781]; DENND4C (IntAct/BioGRID) [PMID 29568061]; DERL1 (BioGRID) [PMID 28137758]; DET1 (IntAct/BioGRID) [PMID 28514442]; DGCR8 (BioGRID) [PMID 17765891]; DHDH (BioGRID) [PMID 33961781]; DHFR2 (BioGRID) [PMID 34079125].
HSPA8 interacts with DHRS13 (BioGRID) [PMID 33961781]; DHRS2 (IntAct) [PMID 15047060]; DHRS7 (BioGRID) [PMID 32687490]; DHX15 (BioGRID) [PMID 27684187, 32687490, 35831314]; DHX29 (BioGRID) [PMID 32687490]; DHX38 (BioGRID) [PMID 35831314]; DHX57 (IntAct/BioGRID) [PMID 28514442, 33961781]; DHX9 (BioGRID) [PMID 27684187, 35831314]; DIAPH1 (IntAct/BioGRID) [PMID 29568061]; DICER1 (IntAct) [PMID 21858095]; DIP2A (IntAct/BioGRID) [PMID 29568061]; DIRAS2 (BioGRID) [PMID 35173535]; DIS3 (BioGRID) [PMID 32687490]; DLAT (BioGRID) [PMID 31536960]; DLG5 (BioGRID) [PMID 32687490]; DLGAP4 (BioGRID) [PMID 33961781]; DLST (BioGRID) [PMID 32687490]; DMWD (BioGRID) [PMID 33961781]; DNAI1 (BioGRID) [PMID 33961781]; DNAJA1 (BioGRID/HPRD) [PMID 10075921, 25036637, 25864199, 26344197, 27684187, 32687490 and 1 more]; DNAJA2 (BioGRID) [PMID 25036637, 25864199, 26344197, 27684187, 35831314]; DNAJA3 (BioGRID/HPRD) [PMID 11679576]; DNAJA4 (BioGRID) [PMID 26344197]; DNAJB1 (BIND/BioGRID) [PMID 10075921, 10330192, 11093761, 27708256, 33957083, 35271311 and 1 more]; DNAJB11 (BioGRID) [PMID 11584023, 26344197].
HSPA8 interacts with DNAJB12 (BioGRID) [PMID 22939629, 25036637, 26344197, 27684187, 33957083]; DNAJB14 (BioGRID) [PMID 23018488, 26344197, 33957083]; DNAJB2 (BioGRID) [PMID 15936278, 33957083, 33961781]; DNAJB3 (BioGRID) [PMID 33957083]; DNAJB4 (BioGRID) [PMID 26344197, 32687490, 33957083, 33961781, 35271311]; DNAJB5 (BioGRID) [PMID 33957083]; DNAJB6 (IntAct/BioGRID) [PMID 10954706, 25036637, 35271311]; DNAJB8 (BioGRID) [PMID 33957083, 33961781]; DNAJC1 (BioGRID) [PMID 26344197]; DNAJC11 (IntAct/BioGRID) [PMID 29568061]; DNAJC13 (IntAct/BioGRID) [PMID 26344197, 28514442, 29568061, 32687490, 33961781]; DNAJC16 (BioGRID) [PMID 33957083]; DNAJC2 (BIND/BioGRID) [PMID 15802566, 26344197]; DNAJC3 (BioGRID) [PMID 11116152, 26344197, 35831314]; DNAJC7 (IntAct/BioGRID) [PMID 10567422, 25864199, 26496610, 27684187, 29568061, 32687490 and 3 more]; DNAJC9 (BioGRID) [PMID 25036637, 35271311]; DNM1 (BioGRID/HPRD) [PMID 9463375, 16049941, 35831314]; DNM2 (BioGRID) [PMID 27684187]; DNMT1 (BioGRID) [PMID 32687490]; DOCK5 (IntAct/BioGRID) [PMID 28514442]; DOK3 (BioGRID) [PMID 33961781]; DOT1L (BioGRID) [PMID 35850772]; DPAGT1 (BioGRID) [PMID 32687490]; DPH1 (IntAct/BioGRID) [PMID 29568061, 33961781]; DPH2 (IntAct/BioGRID) [PMID 29568061, 33961781].
HSPA8 interacts with DPM3 (BioGRID) [PMID 32687490]; DPP3 (IntAct/HPRD) [PMID 16169070]; DPP9 (BioGRID) [PMID 33961781]; DPYSL2 (IntAct/BioGRID) [PMID 29568061]; DPYSL4 (BioGRID) [PMID 32687490]; DPYSL5 (IntAct/BioGRID) [PMID 29568061]; DRG1 (BioGRID) [PMID 32687490]; DRG2 (IntAct/BioGRID) [PMID 26186194, 28514442, 33961781]; DSC1 (BioGRID) [PMID 32687490]; DSC3 (BioGRID) [PMID 32687490]; DSCR4 (IntAct/BioGRID) [PMID 28514442, 33961781]; DSG1 (BioGRID) [PMID 32687490]; DSG2 (BioGRID) [PMID 32687490]; DSP (BioGRID) [PMID 32687490, 35831314]; DSTN (BioGRID) [PMID 32687490]; DTNA (BioGRID) [PMID 20111909]; DTYMK (BioGRID) [PMID 32687490]; DUSP14 (BioGRID) [PMID 32687490]; DUSP6 (IntAct/BioGRID) [PMID 31980649]; DUT (BioGRID) [PMID 26344197]; DVL1P1 (IntAct) [PMID 29568061]; DVL2 (IntAct/BioGRID) [PMID 29568061, 34299191]; DYNC1H1 (BioGRID) [PMID 27684187, 35831314]; DYNC1I2 (BioGRID) [PMID 32687490]; DYNLL1 (IntAct/BioGRID/HPRD) [PMID 14760703, 29568061, 32687490].
HSPA8 interacts with DYRK2 (BioGRID) [PMID 19287380]; E2F1 (BIND) [PMID 12808131]; EBNA1BP2 (BioGRID) [PMID 26186194]; ECD (IntAct/BioGRID) [PMID 29568061]; ECHS1 (BioGRID) [PMID 32687490]; ECI1 (BioGRID) [PMID 32687490]; ECPAS (BioGRID) [PMID 32687490]; EDEM1 (BioGRID) [PMID 32423001]; EDEM3 (BioGRID) [PMID 28366632]; EDF1 (BioGRID) [PMID 32687490]; EDRF1 (IntAct/BioGRID) [PMID 25036637, 28514442, 29568061, 33961781]; EED (BioGRID) [PMID 24457600]; EEF1A1 (BioGRID) [PMID 18172692, 25864199, 27684187, 32687490, 35831314]; EEF1AKMT3 (BioGRID) [PMID 23349634]; EEF1B2 (IntAct/BioGRID) [PMID 15047060, 32687490]; EEF1D (BioGRID) [PMID 32687490]; EEF1G (BioGRID) [PMID 32687490, 35831314]; EEF2 (BioGRID) [PMID 22939629, 32687490, 35831314]; EEFSEC (BioGRID) [PMID 33961781]; EFTUD2 (BioGRID) [PMID 28515276, 32687490]; EGFR (IntAct/BioGRID) [PMID 12471035, 15657067, 20029029, 23956138, 24189400, 24658140 and 3 more]; EGLN3 (BioGRID) [PMID 26972000]; EHD4 (BioGRID) [PMID 32687490]; EIF2A (BioGRID) [PMID 32687490]; EIF2AK1 (IntAct/BioGRID) [PMID 29568061, 31273097].
HSPA8 interacts with EIF2D (IntAct/BioGRID) [PMID 30021884]; EIF3B (IntAct) [PMID 15047060]; EIF3C (IntAct) [PMID 15047060]; EIF3D (IntAct/BioGRID) [PMID 15047060, 32687490]; EIF3E (IntAct) [PMID 15047060]; EIF3F (BioGRID) [PMID 31527668]; EIF3I (IntAct) [PMID 15047060]; EIF3J (BioGRID) [PMID 32687490]; EIF3K (IntAct) [PMID 15047060]; EIF3M (IntAct/BioGRID) [PMID 15047060, 32687490]; EIF4A1 (BioGRID) [PMID 27684187]; EIF4A2 (IntAct/BioGRID) [PMID 15047060, 32687490]; EIF4A3 (BioGRID) [PMID 23084401]; EIF4B (BioGRID) [PMID 29228324, 32687490]; EIF4G1 (BioGRID/HPRD) [PMID 10205060, 27684187, 32687490, 35831314]; EIF4G2 (BioGRID) [PMID 27684187, 32687490]; EIF4G3 (IntAct/BioGRID) [PMID 29568061]; EIF5 (BioGRID) [PMID 32687490]; EIF5A (BioGRID) [PMID 32687490]; EIF5B (BioGRID) [PMID 32687490]; ELAC2 (BioGRID) [PMID 27684187]; ELK1 (IntAct/BioGRID) [PMID 31980649]; ELMO3 (BioGRID) [PMID 33961781]; ELP3 (IntAct/BioGRID) [PMID 29568061]; ELP4 (BioGRID) [PMID 33961781].
HSPA8 interacts with EMC7 (BioGRID) [PMID 32687490]; EMD (BioGRID) [PMID 27684187]; EML4 (BioGRID) [PMID 33961781]; EMP3 (BioGRID) [PMID 32687490]; ENAH (IntAct/BioGRID) [PMID 29568061]; ENDOG (IntAct/BioGRID) [PMID 28514442, 33961781]; ENO1 (IntAct/BioGRID) [PMID 15047060, 23414517, 32687490]; ENOPH1 (BioGRID) [PMID 32687490]; ENSA (BioGRID) [PMID 32687490]; ENTR1 (IntAct/BioGRID) [PMID 29568061]; ENTREP3 (BioGRID) [PMID 26186194]; EP300 (IntAct/BioGRID) [PMID 28465257, 28514442, 33961781]; EPB41 (BioGRID) [PMID 32687490]; EPB41L3 (BioGRID) [PMID 32687490]; EPB41L4B (BioGRID) [PMID 33961781]; EPB42 (IntAct/BioGRID) [PMID 28514442, 33961781]; EPDR1 (BioGRID) [PMID 32687490]; EPHB2 (BioGRID) [PMID 32687490]; EPHX1 (BioGRID) [PMID 32687490]; EPRS1 (BioGRID) [PMID 27684187, 35831314]; EPS15 (BioGRID) [PMID 19380743, 32687490]; EPS15L1 (BioGRID) [PMID 32687490]; EPS8L2 (BioGRID) [PMID 33961781]; ERAP1 (BioGRID) [PMID 32687490]; ERBB2 (BIND) [PMID 15643424].
HSPA8 interacts with ERBB3 (IntAct/BioGRID) [PMID 24189400, 31980649]; ERCC8 (BioGRID) [PMID 29531219]; ERG (BioGRID) [PMID 21183741, 21575865]; ERG28 (BioGRID) [PMID 32687490]; ERGIC1 (BioGRID) [PMID 32687490]; ERH (IntAct/BioGRID/HPRD) [PMID 16169070]; ERLIN1 (BioGRID) [PMID 32687490]; ERLIN2 (BioGRID) [PMID 27684187]; ERO1A (BioGRID) [PMID 32687490]; ERRFI1 (BioGRID) [PMID 24189400]; ESPL1 (IntAct/BioGRID) [PMID 29568061]; ESR1 (IntAct/BioGRID) [PMID 9774640, 15538384, 16037132, 20308691, 21182203, 21182205 and 1 more]; ESR2 (IntAct/BioGRID) [PMID 21182203, 21951318]; ESRP2 (IntAct/BioGRID) [PMID 30021884, 33961781]; ESRRB (BioGRID) [PMID 24189400]; ESS2 (IntAct/BioGRID) [PMID 28514442, 33961781]; ESYT1 (BioGRID) [PMID 32687490]; ESYT2 (BioGRID) [PMID 32687490]; ETF1 (BioGRID) [PMID 32687490]; ETFA (IntAct/BioGRID) [PMID 29568061]; ETFBKMT (BioGRID) [PMID 23349634]; EWSR1 (BioGRID) [PMID 29884807]; EXOC1 (BioGRID) [PMID 32687490]; EXOC3L2 (IntAct/BioGRID) [PMID 28514442]; EXOSC4 (BioGRID) [PMID 32687490].
HSPA8 interacts with EXOSC7 (BioGRID) [PMID 32687490]; EZH2 (BioGRID) [PMID 36517590]; EZR (BioGRID) [PMID 32687490]; F12 (IntAct/BioGRID) [PMID 28514442, 33961781]; FADS2 (BioGRID) [PMID 32687490]; FAF1 (BioGRID) [PMID 15596450, 28443643, 33961781, 35704671]; FAF2 (BioGRID) [PMID 32687490]; FAM13A (IntAct) [PMID 31900205]; FAM187B (IntAct/BioGRID) [PMID 28514442]; FAM3D (IntAct/BioGRID) [PMID 30021884]; FAM50A (BioGRID) [PMID 32687490]; FAM83F (BioGRID) [PMID 33961781]; FAM98A (BioGRID) [PMID 32687490]; FAM98B (BioGRID) [PMID 32687490]; FANCA (BioGRID) [PMID 28215707]; FANCC (BioGRID) [PMID 11500375, 14499622]; FANCD2 (BioGRID) [PMID 31180492]; FARSB (IntAct/BioGRID) [PMID 15047060, 27684187]; FASN (BioGRID) [PMID 27684187, 32687490, 35831314]; FBP1 (IntAct/BioGRID/HPRD) [PMID 16169070, 32041737]; FBXL15 (BioGRID) [PMID 33961781]; FBXL16 (BioGRID) [PMID 33961781]; FBXO17 (BioGRID) [PMID 33961781]; FBXO25 (BioGRID) [PMID 20473970]; FBXO34 (BioGRID) [PMID 36285453].
HSPA8 interacts with FBXO43 (BioGRID) [PMID 34645483]; FBXO6 (BioGRID) [PMID 22268729]; FBXW5 (BioGRID) [PMID 33961781]; FBXW7 (BioGRID) [PMID 29408378, 33658012]; FCGBP (BioGRID) [PMID 32687490]; FCRL3 (IntAct/BioGRID) [PMID 28514442]; FCSK (BioGRID) [PMID 33961781]; FDFT1 (BioGRID) [PMID 32687490]; FDPS (BioGRID) [PMID 26344197, 27684187]; FEN1 (BioGRID) [PMID 32687490]; FGD5 (BioGRID) [PMID 33762435]; FGFR3 (BioGRID) [PMID 21487019]; FH (BioGRID) [PMID 32687490, 36866961]; FHL1 (BioGRID) [PMID 32687490]; FHL3 (IntAct/BioGRID) [PMID 29568061]; FKBP10 (BioGRID) [PMID 32687490]; FKBP15 (BioGRID) [PMID 33961781]; FKBP3 (BioGRID) [PMID 32687490]; FKBP4 (BioGRID) [PMID 32687490]; FKBP5 (BioGRID) [PMID 35271311, 35831314]; FLII (BioGRID) [PMID 27684187]; FLNA (BioGRID) [PMID 32687490, 35831314]; FLNB (BioGRID) [PMID 32687490, 35831314]; FLNC (BioGRID) [PMID 32687490]; FLYWCH2 (IntAct/BioGRID) [PMID 25036637, 28514442, 33961781, 35271311].
HSPA8 interacts with FN1 (BioGRID) [PMID 19738201]; FNDC11 (BioGRID) [PMID 33961781]; FNDC3A (BioGRID) [PMID 32963011]; FOLR1 (BioGRID) [PMID 34185411]; FOXC1 (IntAct/BioGRID) [PMID 28514442, 33961781]; FOXD4 (BioGRID) [PMID 33961781]; FOXK1 (BioGRID) [PMID 32687490]; FOXO1 (BioGRID) [PMID 36964488]; FOXP3 (IntAct) [PMID 23973223]; FOXRED1 (IntAct/BioGRID) [PMID 28514442, 33961781]; FRMD8P1 (BioGRID) [PMID 28514442, 33961781]; FUBP3 (BioGRID) [PMID 32687490]; FUNDC1 (BioGRID) [PMID 30591555]; FUS (BioGRID) [PMID 25192599, 29884807]; FUZ (IntAct/BioGRID) [PMID 28514442, 33961781]; FXR1 (BioGRID) [PMID 32687490]; FYN (IntAct/BioGRID) [PMID 31980649]; FZR1 (BioGRID) [PMID 33306668]; G3BP2 (BioGRID) [PMID 32687490]; G6PD (BioGRID) [PMID 32687490, 35271311]; GAA (BioGRID) [PMID 32687490]; GABARAP (IntAct) [PMID 20562859]; GABARAPL1 (IntAct) [PMID 20562859]; GABARAPL2 (IntAct) [PMID 20562859]; GABRA1 (BioGRID) [PMID 36030824].
HSPA8 interacts with GABRB1 (BioGRID) [PMID 25036637]; GADL1 (BioGRID) [PMID 33961781]; GAK (IntAct/BioGRID/HPRD) [PMID 10625686, 24510904, 28514442, 29568061, 33961781]; GALNT9 (BioGRID) [PMID 33961781]; GAN (BioGRID) [PMID 26460568]; GANAB (IntAct/BioGRID) [PMID 28514442, 33961781]; GAPDH (IntAct/BioGRID) [PMID 15047060, 26344197, 32687490, 35831314]; GAPVD1 (BioGRID) [PMID 35831314]; GARS1 (BioGRID) [PMID 27684187, 32687490]; GART (BioGRID) [PMID 32687490]; GATA4 (BioGRID) [PMID 35182466]; GCH1 (IntAct/BioGRID/HPRD) [PMID 16696853]; GCN1 (BioGRID) [PMID 35831314]; GDI2 (BioGRID) [PMID 27684187]; GDPD5 (BioGRID) [PMID 33961781]; GET3 (BioGRID) [PMID 22863883]; GFAP (IntAct/BioGRID/HPRD) [PMID 16049941, 28514442]; GFPT1 (BioGRID) [PMID 27684187, 32687490]; GFUS (BioGRID) [PMID 32687490]; GGCT (BioGRID) [PMID 32687490]; GIPC1 (BioGRID) [PMID 32687490]; GJA1 (BioGRID) [PMID 35391932]; GK2 (IntAct/BioGRID) [PMID 28514442]; GLDC (BioGRID) [PMID 34244482]; GLG1 (BioGRID) [PMID 32687490].
HSPA8 interacts with GLIPR1 (BioGRID) [PMID 23333597]; GLOD4 (BioGRID) [PMID 32687490]; GLUD1 (BioGRID) [PMID 32687490]; GMDS (BioGRID) [PMID 33957083]; GMNN (IntAct/BioGRID) [PMID 28514442, 33961781]; GMPPA (BioGRID) [PMID 27684187]; GMPPB (BioGRID) [PMID 32687490]; GMPS (BioGRID) [PMID 32687490]; GNA11 (BioGRID) [PMID 32687490]; GNA13 (BioGRID) [PMID 33961781]; GNA15 (IntAct/BioGRID) [PMID 28514442, 33961781]; GNAI2 (IntAct/BioGRID) [PMID 15047060, 32687490]; GNAI3 (BioGRID) [PMID 32687490]; GNAS (IntAct/BioGRID) [PMID 25910212, 29568061, 32687490]; GNB1 (BioGRID) [PMID 32687490, 33961781, 35831314]; GNB1L (BioGRID) [PMID 33957083]; GNB2 (BioGRID) [PMID 33961781]; GNG12 (BioGRID) [PMID 32687490]; GNL1 (BioGRID) [PMID 32687490]; GNS (BioGRID) [PMID 32687490]; GOLGB1 (BioGRID) [PMID 32687490]; GOLIM4 (BioGRID) [PMID 32687490]; GOT2 (BioGRID/HPRD) [PMID 7559589, 32687490]; GPD2 (BioGRID) [PMID 32687490]; GPI (BioGRID) [PMID 32687490].
HSPA8 interacts with GPN1 (BioGRID) [PMID 17643375]; GPNMB (BioGRID) [PMID 32687490]; GPR37 (BioGRID) [PMID 12150907]; GPR6 (IntAct/BioGRID) [PMID 28514442]; GPRC5A (BioGRID) [PMID 32687490]; GPRC5C (BioGRID) [PMID 32687490]; GPS1 (BioGRID) [PMID 32687490]; GRB10 (IntAct/BioGRID) [PMID 31980649]; GRB2 (IntAct/BioGRID) [PMID 12577067, 19380743, 31980649, 33957083]; GRB7 (BioGRID) [PMID 32360748]; GRHPR (BioGRID) [PMID 32687490]; GRN (IntAct) [PMID 26370502]; GRPEL1 (BioGRID) [PMID 26344197]; GSDMA (BioGRID) [PMID 32687490]; GSK3B (BioGRID) [PMID 30711629]; GSN (BioGRID) [PMID 32687490]; GSS (BioGRID) [PMID 32687490]; GSTK1 (BioGRID) [PMID 32687490]; GSTM3 (BioGRID) [PMID 35831314]; GTPBP1 (BioGRID) [PMID 32687490]; GXYLT2 (BioGRID) [PMID 33961781]; GYG1 (BioGRID) [PMID 32687490]; H1-0 (BioGRID) [PMID 32687490]; H1-2 (BioGRID) [PMID 27684187, 32687490]; H1-4 (BioGRID) [PMID 27684187].